# regulation of membrane depolarization (GO:0003254)

Organism: Mus musculus
Source: miEAA, GO Annotations indirect mature

microRNAs (39):
mmu-miR-106a-5p, mmu-miR-106b-5p, mmu-miR-122-5p, mmu-miR-1264-3p, mmu-miR-129-5p, mmu-miR-145a-5p, mmu-miR-146a-3p, mmu-miR-146a-5p, mmu-miR-17-5p, mmu-miR-1897-5p, mmu-miR-1904, mmu-miR-199a-5p, mmu-miR-20a-5p, mmu-miR-20b-5p, mmu-miR-24-3p, mmu-miR-30e-5p, mmu-miR-362-5p, mmu-miR-381-3p, mmu-miR-3969, mmu-miR-425-5p, mmu-miR-466b-5p, mmu-miR-466c-5p, mmu-miR-466d-5p, mmu-miR-466i-5p, mmu-miR-466k,
mmu-miR-466l-5p, mmu-miR-466o-5p, mmu-miR-5101, mmu-miR-511-3p, mmu-miR-5124a, mmu-miR-5126, mmu-miR-539-3p, mmu-miR-541-5p, mmu-miR-544-3p, mmu-miR-568, mmu-miR-669f-3p, mmu-miR-7b-5p, mmu-miR-876-5p, mmu-miR-93-5p
